GO term: pyridoxamine transmembrane transport
Species: Schizosaccharomyces pombe
Database: Gene Ontology annotations
Description: The process in which pyridoxamine is transported across a membrane.
Identifier: GO:1903091
Parent terms: is a pyridoxamine transport; is a vitamin transmembrane transport
Aspect: biological process
Evidence codes: IDA direct assay; IEA electronic annotation

Genes annotated directly (2):
- bsu1 (vitatmin B6 import carrier Bsu1): involved in, IDA PMID:15701794
- SPOM_SPCC576.17C (pyridoxamine/pyridoxine/pyridoxal transmembrane transporter): involved in, IEA
